Relations of Homo sapiens CXCL10 in curated interaction databases, through Pathway Commons

CXCL10 interacts with ATF2 (BIND) [PMID 15546613]; CCL11 (IntAct/BioGRID) [PMID 28381538]; CCL13 (IntAct/BioGRID) [PMID 28381538]; CCL21 (IntAct/BioGRID) [PMID 28381538]; CCL26 (IntAct/BioGRID) [PMID 28381538]; CCL28 (IntAct/BioGRID) [PMID 28381538]; CCL5 (IntAct/BioGRID) [PMID 28381538]; CCL8 (IntAct/BioGRID) [PMID 28381538]; CCR3 (DIP/HPRD) [PMID 11110785]; CHUK (BIND) [PMID 15494311]; CSNK2A1 (BioGRID) [PMID 12591939]; CXCL11 (IntAct/BioGRID) [PMID 28381538]; CXCL12 (IntAct/BioGRID) [PMID 28381538]; CXCL14 (IntAct/BioGRID) [PMID 28381538]; CXCL17 (IntAct/BioGRID) [PMID 28381538]; CXCL6 (IntAct/BioGRID) [PMID 28381538]; CXCL9 (IntAct/BioGRID) [PMID 28381538]; CXCR3 (DIP/BioGRID/HPRD) [PMID 9625760, 9660793, 12571234, 12782716]; DPP4 (IntAct/HPRD) [PMID 11390394, 18275857, 21314817]; DPP8 (IntAct) [PMID 18275857]; E2F1 (BIND) [PMID 11799067]; E2F4 (BIND) [PMID 10766737, 11799067, 15525513, 15782160]; EP300 (BIND) [PMID 15315758, 15494311]; H3-3A (BIND) [PMID 15616580]; H3-3B (BIND) [PMID 15616580].
CXCL10 interacts with H3-4 (BIND) [PMID 15494311]; H4C1 (BIND) [PMID 15616580]; H4C11 (BIND) [PMID 15616580]; H4C12 (BIND) [PMID 15616580]; H4C13 (BIND) [PMID 15616580]; H4C14 (BIND) [PMID 15616580]; H4C15 (BIND) [PMID 15616580]; H4C16 (BIND) [PMID 15616580]; H4C2 (BIND) [PMID 15616580]; H4C3 (BIND) [PMID 15616580]; H4C4 (BIND) [PMID 15616580]; H4C5 (BIND) [PMID 15616580]; H4C6 (BIND) [PMID 15616580]; H4C8 (BIND) [PMID 15616580]; H4C9 (BIND) [PMID 15616580]; HDAC3 (BIND) [PMID 15494311]; HHEX (IntAct) [PMID 33179750]; HOXA6 (IntAct) [PMID 33179750]; IGFBP7 (BIND/HPRD) [PMID 12847218]; IKBKB (BIND) [PMID 15494311]; IRF3 (BIND) [PMID 15315758, 15502848]; IRX5 (IntAct) [PMID 33179750]; JUN (BIND) [PMID 15546613]; MBD1 (BIND) [PMID 14633992]; MBD2 (BIND) [PMID 14633992].
CXCL10 interacts with MECP2 (BIND) [PMID 14633992]; NCOR2 (BIND) [PMID 15494311]; NFKB1 (BIND) [PMID 15494311]; PF4 (IntAct/BioGRID) [PMID 28381538]; PF4V1 (IntAct/BioGRID) [PMID 28381538]; POLR2A (BIND) [PMID 15494311]; PPBP (IntAct/BioGRID) [PMID 28381538]; RBL2 (BIND) [PMID 10766737, 15525513]; REL (IntAct) [PMID 33179750]; RELA (BIND) [PMID 15315758, 15494311]; SOX14 (IntAct) [PMID 33179750]; VCAN (HPRD) [PMID 11083865]; XCL1 (IntAct/BioGRID) [PMID 28381538]; ZNF710 (IntAct) [PMID 33179750].